Organism: Homo sapiens
Source: Enrichr library Rummagene signatures
Set type: gene sets mined from supplementary tables of open-access papers
Resource: https://rummagene.com/

Labelled down (107):
ACSL6, AGMAT, ALDH5A1, ALYREF, ASCL2, AURKA, AXIN2, AZGP1, BIRC5, CASP1, CCL20, CDC6, CDCA7, CDHR1, CDK1, CDX2, CENPH, CENPU, CFAP263, CFTR, COPG2, CRACR2A, CTTNBP2, CYP4X1, DACH1,
DDC, DEFA5, DEPDC1B, DHFR, DHFR2, DUOX2, E2F8, ELAPOR1, EPHB2, ETV4, FAM169A, FAR2, FERMT1, FGGY, GALNT3, GGH, GINS1, GINS2, GIPC2, GLCE, GMDS, GNPNAT1, GPR160, GPSM2, GPT2,
GPX2, GRHL2, GUCY2C, HES6, HMMR, HOOK1, KCNE3, L1TD1, LCN2, LRATD1, LRP4, MAD2L1, MATR3, MCM8, MND1, MYB, MYRIP, NAT1, NAT2, NEBL, NFE2L3, NOS2, NOX1, NR1I2, PAICS,
PANK1, PDZK1IP1, PIR, PLCB4, PPM1H, PRLR, PROX1, PUS7, RALGAPA2, REPS2, RNF43, RRM2, RUBCNL, SELENBP1, SLC11A2, SLC12A2, SLC39A8, SPC25, SPINK1, SYBU, TMEM97, TOP2A, TOX3, TP53, TRIM2,
TRIP13, TSPAN6, UGT8, WDR4, WDR72, WDR77, ZNRF3

Set: PMC8932555-pone.0264720.s003.xlsx-stromal DEGs-down expr-ANKEF1
Study: PMC8932555
